Organism: Drosophila melanogaster
Source: Gene Ontology annotations
Aspect: molecular function
Evidence codes: ISS sequence or structural similarity

Genes annotated directly (1):
- GCS2alpha (Glucosidase 2 alpha subunit): enables, ISS

GO term: Glc2Man9GlcNAc2 oligosaccharide glucosidase activity
Catalysis of the reaction: Glc(2)Man(9)GlcNAc(2)-[protein] + H2O = GlcMan(9)GlcNAc(2)-[protein] + beta-D-glucopyranose.
Identifier: GO:0106407
Parent terms: is a alpha-glucosidase activity
